developmental and epileptic encephalopathy 90
Homo sapiens, Rat Genome Database disease ontology annotations

A developmental and epileptic encephalopathy characterized by onset of refractory seizures in the first days or months of life that has material basis in hemizygous or heterozygous mutation in the FGF13 gene on chromosome Xq26.

Identifier: DOID:0070381
Synonyms: DEE90
Parent terms: is a early infantile epileptic encephalopathy; is a X-linked monogenic disease; is a developmental and epileptic encephalopathy
Evidence codes: IAGP association of genotype and phenotype

Genes annotated directly (1):
- FGF13 (fibroblast growth factor 13): IAGP from ClinVar; IAGP from OMIM; IAGP from ClinVar PMID:25741868
